2,4-DIHYDROXYBENZOPHENONE CTD 00003724
Homo sapiens, Enrichr library DSigDB

Set type: genes related to a drug: targets, kinase assay hits, perturbation signatures and literature links
Resource: http://tanlab.ucdenver.edu/DSigDB/DSigDBv1.0/

Genes (26):
MCOLN3, KEAP1, TNNC1, TNNI3, AVPR1A, IDE, OXTR, TSG101, ESR1, CDKN1A, NFE2L2, SNUPN, TFF1, CRHR2, USP1, CCND1, SENP1, CRHBP, KPNB1, ESR2, PRMT1, MCL1, BCL2L1, DRD1, TNNT2,
PLK1
